Organism: Saccharomyces cerevisiae S288C
Source: Saccharomyces Genome Database phenotype annotations

Genes whose perturbation gives this phenotype (1):
- HMX1 (Hmx1p): null, classical genetics, increase in the proportion of cells with ER damage in the null mutant (11.76% to 69.43%) treated wit PMID:38989024

Phenotype: vacuolar morphology: abnormal (4-oxopentanoic acid)
Parent terms: is a vacuolar morphology: abnormal
